Pinus elliottii: curated Gene Ontology annotations
Source: UniProt-GOA
Evidence codes: EXP inferred from experiment; IDA direct assay; ISS sequence or structural similarity

lipid droplet (cellular component, GO:0005811)
- A0A1I9R3Y6 (Oleosin): located in, EXP PMID:27889638
- A0A1I9R3Y5 (Peroxygenase): located in, EXP PMID:27889638

monolayer-surrounded lipid storage body (cellular component, GO:0012511)
- A0A1I9R3Y6: located in, IDA PMID:27889638
- A0A1I9R3Y5: located in, IDA PMID:27889638

negative regulation of lipid storage (biological process, GO:0010888)
- A0A1I9R3Y5: involved in, ISS

calcium ion binding (molecular function, GO:0005509)
- A0A1I9R3Y5: enables, ISS

heme binding (molecular function, GO:0020037)
- A0A1I9R3Y5: enables, ISS

plant seed peroxygenase activity (molecular function, GO:1990137)
- A0A1I9R3Y5: enables, ISS

protein homodimerization activity (molecular function, GO:0042803)
- A0A1I9R3Y5: enables, ISS
